# parasympathetic nervous system development

Organism: Rattus norvegicus
Source: Gene Ontology annotations
Aspect: biological process
Evidence codes: ISO sequence orthology

The process whose specific outcome is the progression of the parasympathetic nervous system over time, from its formation to the mature structure. The parasympathetic nervous system is one of the two divisions of the vertebrate autonomic nervous system. Parasympathetic nerves emerge cranially as pre ganglionic fibers from oculomotor, facial, glossopharyngeal and vagus and from the sacral region of the spinal cord. Most neurons are cholinergic and responses are mediated by muscarinic receptors. The parasympathetic system innervates, for example: salivary glands, thoracic and abdominal viscera, bladder and genitalia.

Genes annotated directly (2):
- Phox2b (paired-like homeobox 2b): involved in, ISO
- Phox2a (paired-like homeobox 2a): acts upstream of or within, ISO

Further genes annotated to more specific terms (20):
Ackr3, Adarb1, Egr2, Gdnf, Hes1, Hes3, Hoxa1, Hoxb1, Hoxb2, Nav2, Nrp1, Nrp2, Plxna3, Plxna4, Sema3a, Sema3f, Six1, Smo, Tbx1, Tfap2a

Identifier: GO:0048486
Parent terms: is a system development; is a animal gross anatomical part developmental process; part of autonomic nervous system development
Child terms with annotated genes: preganglionic parasympathetic fiber development (20); postganglionic parasympathetic fiber development (2)
